# epithelial cell-cell adhesion

Organism: Xenopus tropicalis
Source: Gene Ontology annotations
Aspect: biological process
Evidence codes: IBA biological aspect of ancestor; ISS sequence or structural similarity

The attachment of an epithelial cell to another epithelial cell via adhesion molecules.

Genes annotated directly (2):
- plekha7 (pleckstrin homology domain containing A7): involved in, IBA
- popdc1 (popeye domain cAMP effector 1): acts upstream of or within, ISS

Identifier: GO:0090136
Parent terms: is a cell-cell adhesion
